Organism: Gallus gallus
Source: miRDB v6.0
Method: targets predicted by MirTarget, scored from 50 to 100; a score above 80 is most likely real

Predicted targets, score 80 to 90 (25):
- ATP13A2 (ATPase 13A2)
- CCDC43 (coiled-coil domain containing 43)
- DLL4 (delta like canonical Notch ligand 4)
- EIF4G3 (eukaryotic translation initiation factor 4 gamma 3)
- EPB41L5 (erythrocyte membrane protein band 4.1 like 5)
- ESYT2 (extended synaptotagmin 2)
- FOXL1 (forkhead box L1)
- GCM1 (glial cells missing homolog 1)
- KCNC4 (potassium voltage-gated channel, Shaw-related subfamily, member 4)
- KIAA0825 (KIAA0825)
- KIZ (kizuna centrosomal protein)
- KLF13 (Kruppel like factor 13)
- KPNA6 (karyopherin subunit alpha 6)
- LOC770612 (interferon-induced transmembrane protein 1-like)
- NPEPL1 (aminopeptidase-like 1)
- PANK4 (pantothenate kinase 4)
- PDS5B (PDS5 cohesin associated factor B)
- PHKA2 (phosphorylase kinase regulatory subunit alpha 2)
- SENP8 (SUMO/sentrin peptidase family member, NEDD8 specific)
- SH3BGRL (SH3 domain binding glutamate rich protein like)
- SLC26A1 (solute carrier family 26 member 1)
- SPATA20 (spermatogenesis associated 20)
- TRPC4 (transient receptor potential cation channel subfamily C member 4)
- ZNF280D (zinc finger protein 280D)
- ZNF628 (zinc finger protein 628)

Predicted targets, score 90 to 100 (9):
- NAMPTP1 (nicotinamide phosphoribosyltransferase pseudogene 1)
- MSL2 (MSL complex subunit 2)
- LMF1 (lipase maturation factor 1)
- PP2D1 (protein phosphatase 2C like domain containing 1)
- BG1 (BG antigen 1, MHCB region)
- PPM1A (protein phosphatase, Mg2+/Mn2+ dependent 1A)
- ARPC2 (actin related protein 2/3 complex subunit 2)
- SMURF2 (SMAD specific E3 ubiquitin protein ligase 2)
- KCNAB1 (potassium voltage-gated channel subfamily A member regulatory beta subunit 1)

Transcript models since retired from RefSeq, score 80 or more (35):
XM_015294975, XM_423016, XM_015283965, XM_015296906, XM_015290031, XM_004939640, XM_015289387, XM_015296904, XM_015294976, XM_015294980, XM_015299362, XM_015289385, XM_015284690, XM_004939641, XM_015294977, XM_015289381, XM_015294972, XM_015280493, XM_015302302, XM_015290030, XM_015280783, XM_015289383, XM_015290033, XM_015294968, XM_015296458,
XM_015272814, XM_015295542, XM_015294970, XM_015294979, XM_015289386, XM_423284, XM_015296733, XM_015294971, XM_015280774, XM_015289382

microRNA: gga-miR-6548-3p
